Organism: Homo sapiens
Source: Harmonizome dataset HMDB Metabolites of Enzymes
Set type: metabolite
Association: protein-metabolite associations by manual literature curation
Measurement: association by literature curation

Genes (34):
APOA1 APOA4 APOA5 APOB APOC3 APOE CD36 CEL CES1 CETP CPT1A CPT1B CPT2 DGAT1 DGAT2 LIPA LIPC LIPE LIPF LIPG LPL MGLL MOGAT1 MOGAT2 MOGAT3
MTTP P4HB PLB1 PNLIP PNLIPRP1 PNLIPRP2 PNPLA3 PNPLA4 SLC27A1

Set: TG(14:0/18:3(9Z,12Z,15Z)/20:3(5Z,8Z,11Z))
Link: http://www.hmdb.ca/metabolites/HMDB42763
